# PMC8522100-12967 2021 3108 MOESM1 ESM.docx-0-ACVR1B ACVR1B

Organism: Homo sapiens
Source: Enrichr library Rummagene kinases
Set type: gene sets mined from supplementary tables of open-access papers
Resource: https://rummagene.com/

Genes (29):
RB1, SLX4, PBRM1, FH, KIT, CSF1R, KMT2C, TMPRSS2, HOXB13, EXT1, FAS, GALNT12, IRF2, DNMT3A, STAG2, PTCH2, WT1, MDM2, RPS6KB1, CCND3, B2M, CDKN1B, MYCL, ARID2, EPHB2,
BRCA2, PIK3R1, MYCLP1, NOTCH3

Study: PMC8522100
